Macrophages, Colon
Homo sapiens, singleCellBase

Subtypes: Anti-inflammatory macrophage; IL1B_TNFA macrophages; Large Tumor-associated macrophages; Monocyte-like cells; Pro-inflammatory macrophage; Resident macrophages; Small Tumor-associated macrophages; Tumor associated macrophages
Papers: Lineage-dependent gene expression programs influence the immune landscape of colorectal cancer | Mucosal Profiling of Pediatric-Onset Colitis and IBD Reveals Common Pathogenics and Therapeutic Pathways | Macrophage morphology correlates with single-cell diversity and prognosis in colorectal liver metast | Distinct microbial and immune niches of the Human colon | Single-Cell Analyses Inform Mechanisms of Myeloid Targeted Therapies in Colon Cancer
Tissue: Colon

Markers, PMID 32451460 (4):
MAF, CD163, APOE, SELENOP

Markers, PMID 31730855 (37):
SEMA6B, SOD2, ATP1B1, C1QC, SGK1, SLC31A2, KLF6, PRDM1, HCAR3, TMEM176A, TLR1, STAC3, CCL4, ENPP2, ATF3, MMP9, C1QB, CCL3L3, RP11-61J19.5, PILRA, CSF1R, CXCL8, CCL4L2, STAB1, OTUD1,
MAFB, CCL3, C1QA, CD72, RGL1, EGR2, CEBPD, PLA2G4C, FPR3, IL1B, CXCL3, IER3

Markers, PMID 32785653 (8):
APOE, C1QA, C1QB, CD5L, CETP, MARCO, SLC40A1, VCAM1

Markers, PMID 31730855 (37):
A2M ADAMDEC1 AIF1 APOE C1QA C1QB C2 CD14 CD163L1 CD68 CD81 CSF1R CST3 CTSC CTSS DAB2 DNPH1 FPR3 FTL FUCA1 GPNMB GPR34 IGF1 MMP12 MS4A6A
NPC2 P2RY12 PLA2G2D PLTP PSAP SELENOP SLC40A1 STAB1 TMEM119 TMEM176A TMEM176B VSIG4

Markers, PMID 31730855 (37):
- CST3 (cystatin C)
- PLTP (phospholipid transfer protein)
- C1QA (complement C1q A chain)
- CTSS (cathepsin S)
- APOE (apolipoprotein E)
- STAB1 (stabilin 1)
- C1QB (complement C1q B chain)
- FPR3 (formyl peptide receptor 3)
- DAB2 (DAB adaptor protein 2)
- MS4A6A (membrane spanning 4-domains A6A)
- ADAMDEC1 (ADAM like decysin 1)
- CD81 (CD81 molecule)
- NPC2 (NPC intracellular cholesterol transporter 2)
- TMEM119 (transmembrane protein 119)
- PSAP (prosaposin)
- GPNMB (glycoprotein nmb)
- VSIG4 (V-set and immunoglobulin domain containing 4)
- SLC40A1 (solute carrier family 40 member 1)
- C2 (complement C2)
- A2M (alpha-2-macroglobulin)
- IGF1 (insulin like growth factor 1)
- GPR34 (G protein-coupled receptor 34)
- P2RY12 (purinergic receptor P2Y12)
- CD163L1 (CD163 molecule like 1)
- MMP12 (matrix metallopeptidase 12)
- AIF1 (allograft inflammatory factor 1)
- CD68 (CD68 molecule)
- FUCA1 (alpha-L-fucosidase 1)
- DNPH1 (2'-deoxynucleoside 5'-phosphate N-hydrolase 1)
- C1QC (complement C1q C chain)
- CD14 (CD14 molecule)
- SELENOP (selenoprotein P)
- CSF1R (colony stimulating factor 1 receptor)
- TMEM176A (transmembrane protein 176A)
- TMEM176B (transmembrane protein 176B)
- PLA2G2D (phospholipase A2 group IID)
- FTL (ferritin light chain)

Markers, PMID 31730855 (37):
A2M, ADAMDEC1, AIF1, APOE, C1QA, C1QB, C2, CD14, CD163L1, CD68, CD81, CSF1R, CST3, CTSC, CTSS, DAB2, DNPH1, FPR3, FTL, FUCA1, GPNMB, GPR34, IGF1, MMP12, MS4A6A,
NPC2, P2RY12, PLA2G2D, PLTP, PSAP, SELENOP, SLC40A1, STAB1, TMEM119, TMEM176A, TMEM176B, VSIG4

Markers, PMID 31730855 (37):
- ATF3 (activating transcription factor 3)
- ATP1B1 (ATPase Na+/K+ transporting subunit beta 1)
- C1QA (complement C1q A chain)
- C1QB (complement C1q B chain)
- C1QC (complement C1q C chain)
- CCL3 (C-C motif chemokine ligand 3)
- CCL3L3 (C-C motif chemokine ligand 3 like 3)
- CCL4 (C-C motif chemokine ligand 4)
- CCL4L2 (C-C motif chemokine ligand 4 like 2)
- CD72 (CD72 molecule)
- CEBPD (CCAAT enhancer binding protein delta)
- CSF1R (colony stimulating factor 1 receptor)
- CXCL3 (C-X-C motif chemokine ligand 3)
- CXCL8 (C-X-C motif chemokine ligand 8)
- EGR2 (early growth response 2)
- ENPP2 (ectonucleotide pyrophosphatase/phosphodiesterase 2)
- FPR3 (formyl peptide receptor 3)
- HCAR3 (hydroxycarboxylic acid receptor 3)
- IER3 (immediate early response 3)
- IL1B (interleukin 1 beta)
- KLF6 (KLF transcription factor 6)
- MAFB (MAF bZIP transcription factor B)
- MMP9 (matrix metallopeptidase 9)
- OTUD1 (OTU deubiquitinase 1)
- PILRA (paired immunoglobin like type 2 receptor alpha)
- PLA2G4C (phospholipase A2 group IVC)
- PRDM1 (PR/SET domain 1)
- RGL1 (ral guanine nucleotide dissociation stimulator like 1)
- RP11-61J19.5
- SEMA6B (semaphorin 6B)
- SGK1 (serum/glucocorticoid regulated kinase 1)
- SLC31A2 (solute carrier family 31 member 2)
- SOD2 (superoxide dismutase 2)
- STAB1 (stabilin 1)
- STAC3 (SH3 and cysteine rich domain 3)
- TLR1 (toll like receptor 1)
- TMEM176A (transmembrane protein 176A)

Markers, PMID 31730855 (37):
- CD14 (CD14 molecule)
- MMP12 (matrix metallopeptidase 12)
- P2RY12 (purinergic receptor P2Y12)
- IGF1 (insulin like growth factor 1)
- DAB2 (DAB adaptor protein 2)
- GPR34 (G protein-coupled receptor 34)
- TMEM119 (transmembrane protein 119)
- PSAP (prosaposin)
- CD68 (CD68 molecule)
- CTSS (cathepsin S)
- C1QC (complement C1q C chain)
- PLA2G2D (phospholipase A2 group IID)
- FPR3 (formyl peptide receptor 3)
- PLTP (phospholipid transfer protein)
- CSF1R (colony stimulating factor 1 receptor)
- DNPH1 (2'-deoxynucleoside 5'-phosphate N-hydrolase 1)
- NPC2 (NPC intracellular cholesterol transporter 2)
- SLC40A1 (solute carrier family 40 member 1)
- C1QB (complement C1q B chain)
- AIF1 (allograft inflammatory factor 1)
- MS4A6A (membrane spanning 4-domains A6A)
- SELENOP (selenoprotein P)
- FUCA1 (alpha-L-fucosidase 1)
- C1QA (complement C1q A chain)
- VSIG4 (V-set and immunoglobulin domain containing 4)
- TMEM176B (transmembrane protein 176B)
- C2 (complement C2)
- STAB1 (stabilin 1)
- CD81 (CD81 molecule)
- FTL (ferritin light chain)
- TMEM176A (transmembrane protein 176A)
- APOE (apolipoprotein E)
- ADAMDEC1 (ADAM like decysin 1)
- CD163L1 (CD163 molecule like 1)
- A2M (alpha-2-macroglobulin)
- CST3 (cystatin C)
- GPNMB (glycoprotein nmb)

Markers, PMID 32066951 (1):
- FCGR3A (Fc gamma receptor IIIa)

Markers, PMID 32302573 (5):
- MRC1 (mannose receptor C-type 1)
- FCN1 (ficolin 1)
- LAMP3 (lysosome associated membrane protein 3)
- CD163 (CD163 molecule)
- CD68 (CD68 molecule)

Markers, PMID 32785653 (2):
CD163 CD68

Markers, PMID 32451460 (4):
IL1B IL6 S100A8 S100A9

Markers, PMID 32302573 (6):
- CD163 (CD163 molecule)
- CD68 (CD68 molecule)
- IL1B (interleukin 1 beta)
- MRC1 (mannose receptor C-type 1)
- NLRP3 (NLR family pyrin domain containing 3)
- PLTP (phospholipid transfer protein)

Markers, PMID 32785653 (7):
THBS1 FCN1 S100A12 SERPINB2 VCAN S100A8 S100A9

Markers, PMID 32302573 (6):
C1QC, CD163, CD68, LAMP3, MRC1, SPP1
